# negative regulation of nuclear-transcribed mRNA catabolic process, deadenylation-dependent decay

Organism: Homo sapiens
Source: Gene Ontology annotations
Aspect: biological process
Evidence codes: IDA direct assay

Any process that stops, prevents or reduces the frequency, rate or extent of nuclear-transcribed mRNA catabolic process, deadenylation-dependent decay.

Genes annotated directly (9):
- CSDE1 (cold shock domain containing E1): involved in, IDA PMID:11051545
- DHX9 (DExH-box helicase 9): involved in, IDA PMID:19029303
- HNRNPD (heterogeneous nuclear ribonucleoprotein D): involved in, IDA PMID:11051545
- HNRNPU (heterogeneous nuclear ribonucleoprotein U): involved in, IDA PMID:19029303
- IGF2BP1 (insulin like growth factor 2 mRNA binding protein 1): involved in, IDA PMID:19029303
- PABPC1 (poly(A) binding protein cytoplasmic 1): involved in, IDA PMID:11051545
- PAIP1 (poly(A) binding protein interacting protein 1): involved in, IDA PMID:11051545
- SYNCRIP (synaptotagmin binding cytoplasmic RNA interacting protein): involved in, IDA PMID:11051545; IDA PMID:19029303
- YBX1 (Y-box binding protein 1): involved in, IDA PMID:19029303

Complexes and other annotated entities (2):
- CRD-mediated mRNA stability complex: involved in, IDA PMID:19029303
- mCRD-poly(A)-bridging complex: involved in, IDA PMID:11051545

Further genes annotated to more specific terms (3):
- TENT4A (terminal nucleotidyltransferase 4A)
- TOB1 (transducer of ERBB2, 1)
- TENT4B (terminal nucleotidyltransferase 4B)

Identifier: GO:1900152
Synonyms: down regulation of deadenylation-dependent mRNA decay; down regulation of mRNA breakdown, deadenylation-dependent decay; down regulation of mRNA catabolic process, deadenylation-dependent; down regulation of mRNA catabolic process, deadenylylation-dependent; down regulation of mRNA catabolism, deadenylation-dependent; down regulation of mRNA catabolism, deadenylylation-dependent
Parent terms: is a regulation of nuclear-transcribed mRNA catabolic process, deadenylation-dependent decay; is a negative regulation of mRNA catabolic process
Regulates: negatively regulates nuclear-transcribed mRNA catabolic process, deadenylation-dependent decay
Child terms with annotated genes: negative regulation of nuclear-transcribed mRNA poly(A) tail shortening (3)
